Set: GOBP_OSSIFICATION
Species: Homo sapiens
Database: MSigDB 2026.2.Hs, GO biological process
Description: ossification
Exact source: GO:0001503

Members (344):
ACHE, ACTN3, ACVR1, ACVR1B, ACVR2A, ACVR2B, ADAMTS12, ADAMTS7, ADCY10, ADGRG6, ADGRV1, AHSG, AKT1, ALOX15, ALOX5, ALPL, ALYREF, AMELX, ANKH, ANO6, AREG, ASPN, ATF4, ATP2B1, ATP5F1B,
ATP6V0A4, ATP6V1B1, ATRAID, BAMBI, BCAP29, BCOR, BGLAP, BMP2, BMP2K, BMP3, BMP4, BMP6, BMP7, BMPR1A, BMPR1B, BMPR2, CASR, CAT, CCDC134, CCDC154, CCDC47, CCL3, CCN1, CCN2, CCN3,
CCN4, CCR1, CDH11, CDK6, CER1, CHRD, CHSY1, CITED1, CLEC11A, CLEC3A, CLEC3B, CLEC5A, CLTC, CNR2, COL13A1, COL1A1, COL2A1, COL6A1, CREB3L1, CRIM1, CTNNB1, CTNNBIP1, CYP24A1, CYP27B1, DDR2,
DDX21, DDX5, DHX36, DHX9, DKK1, DLK1, DLX5, DMP1, DNAI3, DNAJC13, EBP, ECM1, EGFR, EIF2AK3, ENPP1, EPHA2, ERFE, EXT1, EXT2, FASN, FBL, FBN2, FBXL15, FBXO5, FERMT2,
FFAR4, FGF23, FGFR2, FGFR3, FHL2, FIGNL1, FOXC1, FZD1, FZD9, GABBR1, GDF10, GDF2, GDF5, GDPD2, GIT1, GLI1, GLI2, GPLD1, GPM6B, GREM1, GSK3B, GTPBP4, HDAC7, HEMGN, HGF,
HIF1A, HNRNPC, HNRNPU, HSD17B4, HSPE1, IARS1, IBSP, IFITM1, IFITM5, IGF1, IGF2, IGFBP2, IGFBP3, IGFBP5, IL6, IL6R, IL6ST, ILK, INPPL1, IPO7, ISG15, ITGA11, KL, KREMEN1, KREMEN2,
LEF1, LEP, LGR4, LIMD1, LRP3, LRP4, LRP5, LTF, MAP2K6, MAP3K7, MAPK11, MDK, MEF2C, MEN1, MESD, MGP, MINPP1, MIR100, MIR106A, MIR125B1, MIR138-1, MIR140, MIR17, MIR18A, MIR200C,
MIR203A, MIR205, MIR208A, MIR20A, MIR20B, MIR21, MIR210, MIR214, MIR24-1, MIR27A, MIR29B1, MIR30B, MIR320A, MIR346, MIR3648-1, MIR548D1, MIR675, MIR9-1, MIR93, MIR98, MMP13, MMP14, MRC2, MSX2, MYBBP1A,
MYOC, NBR1, NELL1, NF1, NOCT, NOG, NOTCH1, NOTUM, NPNT, NPPC, NPR2, NR1I3, OSR1, OSR2, OSTF1, OXT, OXTR, P2RX7, PAM16, PANX3, PENK, PHB1, PHOSPHO1, PKDCC, PLXNB1,
PPARG, PPP3CA, PRICKLE1, PRKACA, PRKD1, PRMT3, PSMC2, PTCH1, PTEN, PTH, PTHLH, PTK2, PTK2B, PTN, PTPN11, PTPRB, RANBP3L, RBMX, RBPJ, RDH14, REST, RFLNA, RFLNB, RHOA, RIOX1,
RORB, RPS15, RRAS2, RRBP1, RSL1D1, RUNX1, RUNX2, RUNX3, RXRA, RXRB, RYR1, S1PR1, SBDS, SCUBE3, SCX, SEMA4D, SEMA7A, SETD2, SFRP1, SGMS2, SH3PXD2B, SIRT7, SIX2, SKI, SLC20A2,
SLC24A3, SLC34A1, SLC8A1, SMAD1, SMAD2, SMAD3, SMAD4, SMAD5, SMAD6, SMAD7, SMAD9, SMOC1, SMURF1, SNAI1, SNAI2, SND1, SNRNP200, SOST, SOX11, SOX2, SOX8, SOX9, SP7, SPP1, SRGN,
STATH, STC1, SUCO, SUFU, SUN1, SYNCRIP, TAC1, TACR1, TAOK3, TENT5A, TFAP2A, TMCO1, TMEM119, TMEM53, TMEM64, TMT1A, TNC, TNF, TNFAIP6, TNFRSF11A, TNN, TP63, TPM4, TRPM4, TUFT1,
TWIST1, TWIST2, TXLNG, UCMA, UFL1, VCAN, VDR, VEGFC, WNT3, WNT4, WNT5A, WNT7B, WWTR1, XYLT1, YAP1, ZBTB16, ZBTB40, ZHX3, ZNF25
